Gene list: establishment of spindle localization
Species: Homo sapiens
Database: Harmonizome dataset GO Biological Process Annotations 2025
Description: The directed movement of the spindle to a specific location in the cell. (Gene Ontology, GO_0051293)
Link: http://amigo.geneontology.org/amigo/term/GO:0051293
Set type: biological process
Association: gene-biological process associations from curated gene annotations
Measurement: association by literature curation

Genes (15):
- CLASP1 (cytoplasmic linker associated protein 1)
- CLASP2 (cytoplasmic linker associated protein 2)
- DYNC1H1 (dynein cytoplasmic 1 heavy chain 1)
- ESPL1 (extra spindle pole bodies like 1, separase)
- KIF25 (kinesin family member 25)
- KPNB1 (karyopherin subunit beta 1)
- LLGL1 (LLGL scribble cell polarity complex component 1)
- LLGL2 (LLGL scribble cell polarity complex component 2)
- MAP4 (microtubule associated protein 4)
- NLRP5 (NLR family pyrin domain containing 5)
- NUSAP1 (nucleolar and spindle associated protein 1)
- OOEP (oocyte expressed protein)
- TLE6 (TLE family member 6, subcortical maternal complex member)
- VPS72 (vacuolar protein sorting 72 homolog)
- ZBED3 (zinc finger BED-type containing 3)
